monoubiquitinated protein deubiquitination (GO:0035520)
Mus musculus, miEAA, GO Annotations indirect mature

microRNAs (13):
mmu-miR-425-5p, mmu-miR-324-3p, mmu-miR-541-5p, mmu-miR-5104, mmu-miR-669n, mmu-let-7b-5p, mmu-miR-17-5p, mmu-miR-590-3p, mmu-miR-340-5p, mmu-miR-136-5p, mmu-miR-375-3p, mmu-miR-218-5p, mmu-miR-129-5p
